GO Biological Process GeneRIF
Organism: Caenorhabditis elegans
Source: WormEnrichr
Each entry lists genes linked to the term through PubMed papers that mention both.

## negative regulation of phosphatase activity (GO:0010923)
Genes: sydn-1, pinn-1, ced-12, dapk-1, ced-5, mtm-1

## negative regulation of protein localization to nucleus (GO:1900181)
Genes: sydn-1, pinn-1, dapk-1, pmk-1, nhr-60

## negative regulation of synaptic transmission (GO:0050805)
Genes: cmk-1, tom-1, unc-13, unc-18, glr-1, skn-1

## neuron projection regeneration (GO:0031102)
Genes: sdn-1, ptrn-1, dlk-1, eff-1, rhgf-1, mec-7

## nuclear envelope reassembly (GO:0031468)
Genes: vrk-1, gsp-2, swsn-2.2, lpin-1, lem-4, ham-3, mel-28

## nuclear pore localization (GO:0051664)
Genes: npp-14, npp-19, ced-3, ifet-1, hsp-16.2, npp-5, ooc-5, mdf-1

## nucleic acid metabolic process (GO:0090304)
Genes: set-17, nid-1, gsk-3, dpl-1, lem-3, unc-52

## nucleosome assembly (GO:0006334)
Genes: hmg-1.2, hsp-16.1, knl-2, let-418, nap-1

## nucleotide biosynthetic process (GO:0009165)
Genes: mig-15, fox-1, jnk-1, rpm-1, asd-1, mec-8, exc-7, mir-51

## oligosaccharide metabolic process (GO:0009311)
Genes: dct-17, scp-1, daf-2, lec-6, mdt-15, fut-6, gfat-1, agl-1

## organelle disassembly (GO:1903008)
Genes: gsnl-1, swsn-2.2, lpin-1, ham-3, rab-5, unc-60, ced-9

## organic anion transport (GO:0015711)
Genes: nac-1, folt-1, ceh-6, nac-3, nac-2

## phosphatidylethanolamine biosynthetic process (GO:0006646)
Genes: acs-4, mdt-15, mboa-6, fat-1, nex-1, tat-1, tat-5

## phosphatidylethanolamine metabolic process (GO:0046337)
Genes: acs-4, mdt-15, mboa-6, fat-1, nex-1, tat-1, tat-5

## phosphatidylinositol biosynthetic process (GO:0006661)
Genes: pign-1, erm-1, tbc-2, sorf-2, sorf-1, pigv-1, rab-5, vps-34

## phosphatidylinositol metabolic process (GO:0046488)
Genes: pign-1, erm-1, tbc-2, sorf-2, sorf-1, pigv-1, rab-5, vps-34

## positive regulation of MAP kinase activity (GO:0043406)
Genes: hsf-1, eps-8, let-23, daf-16, lin-1, skn-1

## positive regulation of apoptotic cell clearance (GO:2000427)
Genes: egl-1, lst-4, ced-3, ced-4, ced-9

## positive regulation of apoptotic process (GO:0043065)
Genes: egl-1, lst-4, ced-3, ced-4, tbx-2, ced-9

## positive regulation of apoptotic signaling pathway (GO:2001235)
Genes: egl-1, lst-4, ced-3, ced-4, ced-9

## positive regulation of cell maturation (GO:1903431)
Genes: blmp-1, egg-5, lst-4, mbk-2, egg-4, dre-1, ppk-3, cdk-1

## positive regulation of cell migration (GO:0030335)
Genes: blmp-1, nep-2, sem-4, snet-1, dre-1, egl-17

## positive regulation of cell motility (GO:2000147)
Genes: blmp-1, nep-2, sem-4, snet-1, dre-1, egl-17

## positive regulation of defense response (GO:0031349)
Genes: daf-16, daf-2, wwp-1, ins-1, nipi-4, skn-1

## positive regulation of developmental process (GO:0051094)
Genes: egl-1, daf-2, ced-3, age-1, ced-4, vps-52, asm-3, ced-9

## positive regulation of endocytosis (GO:0045807)
Genes: lst-4, sma-6, rpm-1, tat-1, glr-1, sma-10, pmk-3

## positive regulation of meiosis I (GO:0060903)
Genes: let-99, fbf-1, ccf-1, gld-1, gld-2, pph-6

## positive regulation of meiotic cell cycle (GO:0051446)
Genes: egg-5, mbk-2, egg-4, gld-2, cdk-1

## positive regulation of nematode larval development (GO:0061063)
Genes: pros-1, lin-28, lin-39, elt-6, lin-26, ins-18

## positive regulation of neurotransmitter secretion (GO:0001956)
Genes: dkf-1, tom-1, gar-2, unc-13, unc-18, itsn-1, gld-2, dop-3

## positive regulation of neurotransmitter transport (GO:0051590)
Genes: dkf-1, tom-1, unc-13, unc-18, itsn-1

## positive regulation of organelle assembly (GO:1902117)
Genes: tom-1, unc-13, sma-6, unc-18, sma-10

## positive regulation of programmed cell death (GO:0043068)
Genes: egl-1, lst-4, ced-3, ced-4, tbx-2, ced-9

## positive regulation of protein complex assembly (GO:0031334)
Genes: tom-1, unc-13, sma-6, unc-18, sma-10

## positive regulation of synapse assembly (GO:0051965)
Genes: unc-10, tom-1, unc-13, unc-18, syd-1, syd-2

## proteasome assembly (GO:0043248)
Genes: unc-45, unc-89, syg-1, mei-1, skr-1, csn-5, mel-26, sel-10

## protein autophosphorylation (GO:0046777)
Genes: egg-5, ire-1, unc-43, mbk-2, egg-4, wrm-1, lit-1, cdk-1

## protein deacetylation (GO:0006476)
Genes: hda-1, mep-1, sir-2.1, lin-1, coel-1

## protein deubiquitination (GO:0016579)
Genes: uaf-1, usp-46, ufd-2, ekl-1, glr-1

## protein exit from endoplasmic reticulum (GO:0032527)
Genes: png-1, enu-3.1, unc-6, tfg-1, glr-5, myrf-1, glr-1, glr-2

